microRNA set: ARHGAP11A
Species: Homo sapiens
Database: miEAA, NPInter precursor

microRNAs (2):
hsa-mir-107, hsa-mir-6838
